FTH1 (Homo sapiens): relations recorded in curated interaction databases

FTH1 interacts with A2ML1 (IntAct/BioGRID) [PMID 28514442, 33961781]; ACADVL (BioGRID) [PMID 33961781]; ACP3 (IntAct/BioGRID) [PMID 28514442, 33961781]; AIMP1 (BioGRID) [PMID 35271311]; ALOX12B (IntAct/BioGRID) [PMID 28514442, 33961781]; AP1M1 (BioGRID) [PMID 31536960]; AP1S1 (BioGRID) [PMID 31536960]; AP1S2 (BioGRID) [PMID 31536960]; ARHGAP1 (BioGRID) [PMID 26344197]; ARHGEF5 (BIND) [PMID 15604093]; ASAH1 (IntAct/BioGRID) [PMID 28514442]; ASB15 (BioGRID) [PMID 24337577]; ASB16 (BioGRID) [PMID 24337577]; ASPH (BioGRID) [PMID 31536960]; ATP6V0A1 (BioGRID) [PMID 33961781]; ATP6V0A2 (BioGRID) [PMID 33961781]; ATP6V1A (IntAct) [PMID 21674799]; ATP6V1B1 (BioGRID) [PMID 21674799]; AURKA (BioGRID) [PMID 23443559, 32989298]; AURKB (BioGRID) [PMID 23443559, 31586073]; AZGP1 (BioGRID) [PMID 33961781]; B2M (DIP) [PMID 20133674]; BAG4 (IntAct/BioGRID) [PMID 32296183]; BASP1 (BioGRID) [PMID 35831314]; BMI1 (IntAct) [PMID 34316702].
FTH1 interacts with BRD7 (IntAct/BioGRID/HPRD) [PMID 16169070]; BTF3 (BioGRID) [PMID 33644029]; CALML3 (IntAct/BioGRID) [PMID 28514442]; CALML5 (IntAct/BioGRID) [PMID 28514442]; CAPNS2 (IntAct/BioGRID) [PMID 28514442]; CASP14 (IntAct/BioGRID) [PMID 28514442, 33961781]; CD99 (BIND/BioGRID/HPRD) [PMID 15388255]; CDC16 (BioGRID) [PMID 21988832]; CDC25A (IntAct/BioGRID) [PMID 21988832]; CDC42 (BioGRID) [PMID 31478661]; CDH1 (BioGRID) [PMID 25468996]; CEP57 (BioGRID) [PMID 23443559]; CFTR (IntAct/BioGRID) [PMID 26618866]; CLU (IntAct) [PMID 31413325]; CPA4 (IntAct/BioGRID) [PMID 28514442, 33961781]; CPM (IntAct/BioGRID) [PMID 28514442]; CRMP1 (IntAct/BioGRID/HPRD) [PMID 16169070]; CRNN (IntAct/BioGRID) [PMID 28514442, 33961781]; CSF3R (HPRD) [PMID 15123426]; CSNK2B (BioGRID) [PMID 21988832]; CST1 (IntAct/BioGRID) [PMID 28514442]; CST4 (IntAct/BioGRID) [PMID 28514442, 33961781]; CST6 (IntAct/BioGRID) [PMID 28514442]; CTSV (IntAct/BioGRID) [PMID 28514442, 33961781]; CYP51A1 (BioGRID) [PMID 31536960].
FTH1 interacts with DAXX (IntAct/BioGRID) [PMID 21573799, 21988832]; DHX16 (BioGRID) [PMID 33961781]; DLG4 (IntAct/BioGRID) [PMID 21653829]; DYNC1LI1 (BioGRID) [PMID 35271311]; E2F4 (BioGRID) [PMID 35253629]; ECM1 (IntAct/BioGRID) [PMID 28514442]; ELL3 (IntAct/BioGRID) [PMID 16169070]; FLG (IntAct/BioGRID) [PMID 28514442, 33961781]; FLG2 (BioGRID) [PMID 33961781]; FLOT1 (BioGRID) [PMID 33961781]; FTL (IntAct/BioGRID/HPRD) [PMID 11591653, 16169070, 16189514, 21516116, 22939629, 25416956 and 5 more]; FXR1 (IntAct/BioGRID) [PMID 21653829]; FXR2 (IntAct/BioGRID/HPRD) [PMID 16189514, 21653829, 31515488]; GABARAPL1 (BioGRID) [PMID 29149599]; GATA3 (IntAct/BioGRID) [PMID 35140242]; GDA (BioGRID) [PMID 33961781]; GM2A (IntAct/BioGRID) [PMID 28514442]; GOLM1 (IntAct/BioGRID/HPRD) [PMID 16169070]; GPR35 (IntAct/BioGRID) [PMID 28298427]; GRB2 (BioGRID) [PMID 21988832]; GSDMA (BioGRID) [PMID 33961781]; HADHA (BioGRID) [PMID 31536960]; HAL (IntAct/BioGRID) [PMID 28514442, 33961781]; HERC2 (IntAct/BioGRID) [PMID 25476789, 29426014]; HFE (DIP) [PMID 20133674].
FTH1 interacts with HMGCLL1 (BioGRID) [PMID 31536960]; HSPA4 (BioGRID) [PMID 31536960]; HSPB1 (IntAct/BioGRID) [PMID 25277244]; IGKC (IntAct) [PMID 28514442]; IGSF8 (BioGRID) [PMID 23463506]; IL1RN (IntAct/BioGRID) [PMID 28514442, 33961781]; IL37 (IntAct/BioGRID) [PMID 28514442, 33961781]; IVL (IntAct/BioGRID) [PMID 28514442, 33961781]; KLK10 (IntAct/BioGRID) [PMID 28514442, 33961781]; KLK11 (IntAct/BioGRID) [PMID 28514442, 33961781]; KLK5 (IntAct/BioGRID) [PMID 28514442, 33961781]; KLK7 (IntAct/BioGRID) [PMID 28514442, 33961781]; KPNA2 (BioGRID) [PMID 21988832]; LAMTOR2 (BioGRID) [PMID 33961781]; LBP (BioGRID) [PMID 21988832]; LCP1 (BioGRID) [PMID 33961781]; LUC7L2 (IntAct/BioGRID) [PMID 28514442]; LYN (BioGRID) [PMID 33961781]; MAP1LC3B (BioGRID) [PMID 33545068]; MAPK9 (IntAct/BioGRID) [PMID 23602568]; MAPT (IntAct) [PMID 26402096]; MATR3 (BioGRID) [PMID 35271311]; MAX (IntAct/BioGRID) [PMID 20195357]; ME1 (IntAct/BioGRID) [PMID 28514442]; MORF4L1 (HPRD) [PMID 16169070].
FTH1 interacts with MSRB3 (BioGRID) [PMID 33961781]; MYC (BioGRID) [PMID 35013218]; MYL3 (IntAct/BioGRID) [PMID 21988832]; NCCRP1 (IntAct/BioGRID) [PMID 28514442]; NCOA4 (IntAct/BioGRID) [PMID 25327288, 26436293, 28514442, 28877469, 33961781, 35271311]; NCOR1 (BIND) [PMID 15604093]; NLE1 (BioGRID) [PMID 37689310]; NLRP12 (IntAct) [PMID 32226298]; NR1I3 (BIND/BioGRID) [PMID 15604093]; NR3C1 (BIND/BioGRID) [PMID 15604093]; NR5A2 (BIND/BioGRID) [PMID 15604093]; NTAQ1 (IntAct/BioGRID) [PMID 25416956, 31515488]; OPTN (IntAct/BioGRID) [PMID 23414517]; PACSIN1 (IntAct/BioGRID) [PMID 20936779]; PAIP1 (BioGRID) [PMID 35831314]; PCBP1 (BioGRID) [PMID 23640898]; PCBP2 (BioGRID) [PMID 23640898]; PCBP3 (BioGRID) [PMID 23640898]; PIAS4 (BioGRID) [PMID 21988832]; PIPSL (BioGRID) [PMID 33961781]; PLBD1 (IntAct/BioGRID) [PMID 28514442, 33961781]; POC5 (IntAct) [PMID 35709258]; POF1B (IntAct/BioGRID) [PMID 28514442, 33961781]; PPL (IntAct/BioGRID) [PMID 28514442, 33961781]; PPP1R12A (BioGRID) [PMID 35831314].
FTH1 interacts with PPT1 (BioGRID) [PMID 26217791]; PRKCA (BioGRID) [PMID 33961781]; PRPS1L1 (BioGRID) [PMID 33961781]; PSMD10 (BioGRID) [PMID 28514442]; RAF1 (BioGRID) [PMID 36244648]; RAP2A (BioGRID) [PMID 33961781]; RAP2C (BioGRID) [PMID 33961781]; RBP4 (IntAct/BioGRID) [PMID 28514442, 33961781]; RP2 (BioGRID) [PMID 33961781]; RPS12 (BioGRID) [PMID 35271311]; RPS8 (BioGRID) [PMID 35271311]; SBSN (BioGRID) [PMID 33961781]; SCHIP1 (IntAct) [PMID 20195357]; SDCBP (IntAct/BioGRID) [PMID 25416956, 31515488]; SDR16C5 (IntAct/BioGRID) [PMID 28514442, 33961781]; SEMG1 (IntAct/BioGRID) [PMID 28514442, 33961781]; SEMG2 (IntAct/BioGRID) [PMID 28514442, 33961781]; SERPINA12 (IntAct/BioGRID) [PMID 28514442, 33961781]; SERPINB13 (BioGRID) [PMID 33961781]; SERPINB3 (IntAct/BioGRID) [PMID 28514442, 33961781]; SERPINB4 (IntAct/BioGRID) [PMID 28514442, 33961781]; SERPINB5 (BioGRID) [PMID 33961781]; SERPINB7 (IntAct/BioGRID) [PMID 28514442, 33961781]; SET (BioGRID) [PMID 22863883]; SIRPA (BioGRID) [PMID 19299420].
FTH1 interacts with SMARCA5 (BioGRID) [PMID 35831314]; SNX21 (BioGRID) [PMID 33961781]; SOX5 (IntAct/BioGRID) [PMID 21988832]; SPG11 (IntAct); SPP1 (BioGRID) [PMID 22779921]; SQSTM1 (BioGRID) [PMID 33545068]; STAT1 (BioGRID) [PMID 19299420]; SUPT16H (BioGRID) [PMID 22863883]; TAF6 (BioGRID) [PMID 35831314]; TAX1BP1 (BioGRID) [PMID 33545068]; TFRC (IntAct/DIP) [PMID 20133674]; TGM1 (IntAct/BioGRID) [PMID 28514442, 33961781]; TGM3 (IntAct/BioGRID) [PMID 28514442, 33961781]; TGM5 (IntAct/BioGRID) [PMID 28514442, 33961781]; TICAM2 (BioGRID) [PMID 21988832]; TMEM192 (BioGRID) [PMID 33545068]; TNPO1 (BioGRID) [PMID 35831314]; TOLLIP (IntAct/BioGRID) [PMID 20936779]; TP53 (BioGRID) [PMID 23443559]; TRAF3IP1 (IntAct) [PMID 31413325]; TRAF4 (BioGRID) [PMID 16969126]; TREX2 (IntAct/BioGRID) [PMID 28514442, 33961781]; TRIM37 (BioGRID) [PMID 33194618]; TRIM67 (BioGRID) [PMID 36215168]; TRUB2 (BioGRID) [PMID 27499296].
FTH1 interacts with TSC1 (IntAct/BioGRID) [PMID 17355907, 21653829]; UBC (IntAct) [PMID 17082767]; UBR1 (IntAct/BioGRID/HPRD) [PMID 16169070]; UCHL5 (BioGRID) [PMID 21800051]; VIRMA (BioGRID) [PMID 29507755]; YES1 (BioGRID) [PMID 33961781]; YWHAE (BioGRID) [PMID 21988832].
FTH1 is in a complex with FTL (CORUM) [PMID 8695634].